Organism: Homo sapiens
Source: CellMarker 2.0
Tissue: Undefined
Condition: Undefined

Marker genes (2):
- ITGAM (integrin subunit alpha M): experiment (PMID 31700674)
- CD68 (CD68 molecule): experiment (PMID 31700674); review (PMID 32753728)

Cell type: Macrophage, Undefined, Undefined
Cell Ontology: CL:0000235
Papers: Microfluidics-assisted multiplexed biomarker detection for in situ mapping of immune cells in tumor sections. Microsystems & nanoengineering 2019 (PMID 31700674) | The immune contexture and Immunoscore in cancer prognosis and therapeutic efficacy. Nature reviews. Cancer 2020 (PMID 32753728)
